GO term: hepoxilin biosynthetic process
Species: Mus musculus
Database: Gene Ontology annotations
Description: The chemical reactions and pathways resulting in the formation of hepoxilins, a class of bioactive icosanoids with roles in the regulation of cell physiology.
Identifier: GO:0051122
Synonyms: hepoxilin anabolism; hepoxilin biosynthesis; hepoxilin formation; hepoxilin synthesis
Parent terms: is a long-chain fatty acid biosynthetic process
Aspect: biological process
Evidence codes: IBA biological aspect of ancestor; IDA direct assay; IEA electronic annotation; IMP mutant phenotype; ISO sequence orthology; ISS sequence or structural similarity

Genes annotated directly (11):
- Alox12 (arachidonate 12-lipoxygenase): involved in, ISS; ISO; IEA
- Alox12b (arachidonate 12-lipoxygenase, 12R type): involved in, ISS; IBA; ISO
- Alox15 (arachidonate 15-lipoxygenase): involved in, ISS; ISO
- Alox8 (arachidonate 8-lipoxygenase): involved in, IBA; ISO
- Aloxe3 (arachidonate lipoxygenase 3): involved in, IDA PMID:17045234; IMP PMID:22832496; IBA; ISO; 1 more
- Gstm1 (glutathione S-transferase, mu 1): involved in, ISS
- Gstm2 (glutathione S-transferase, mu 2): involved in, ISS
- Gstm7 (glutathione S-transferase, mu 7): involved in, IEA; ISO
- Gstp1 (glutathione S-transferase, pi 1): involved in, ISS; ISO
- Gstp2 (glutathione S-transferase, pi 2): involved in, ISO
- Gstp3 (glutathione S-transferase pi 3): involved in, ISO
